# high-density lipoprotein particle assembly

Organism: Canis lupus familiaris
Source: Gene Ontology annotations
Aspect: biological process
Evidence codes: IBA biological aspect of ancestor; IEA electronic annotation; ISS sequence or structural similarity

The non-covalent aggregation and arrangement of proteins and lipids to form a high-density lipoprotein particle.

Genes annotated directly (2):
- APOE (apolipoprotein E): involved in, ISS; IEA
- APOM (apolipoprotein M): involved in, IBA; IEA

Genes annotated directly: involved in, IEA (4):
- ABCA1 (ATP binding cassette subfamily A member 1)
- ABCA7 (ATP binding cassette subfamily A member 7)
- APOA1 (apolipoprotein A1)
- APOA2 (apolipoprotein A2)

Identifier: GO:0034380
Synonyms: HDL assembly
Parent terms: is a plasma lipoprotein particle assembly
